# Human papillomavirus type 10 envelope protein (gene: E2)

Organism: Homo sapiens
Source: Enrichr library Virus-Host PPI P-HIPSTer 2020
Set type: human proteins that interact, or are predicted to interact, with a virus or viral protein
Resource: http://phipster.org/

Genes (144):
- PABPC4L (poly(A) binding protein cytoplasmic 4 like)
- GRB2 (growth factor receptor bound protein 2)
- SUMO2 (small ubiquitin like modifier 2)
- RBM10 (RNA binding motif protein 10)
- DAZ2 (deleted in azoospermia 2)
- FASLG (Fas ligand)
- FMNL1 (formin like 1)
- DAAM1 (dishevelled associated activator of morphogenesis 1)
- RBM8A (RNA binding motif protein 8A)
- RBFOX2 (RNA binding fox-1 homolog 2)
- TRIB3 (tribbles pseudokinase 3)
- STAT1 (signal transducer and activator of transcription 1)
- RPS20 (ribosomal protein S20)
- RBM39 (RNA binding motif protein 39)
- SUPT5H (SPT5 homolog, DSIF elongation factor subunit)
- SFN (stratifin)
- RANBP2 (RAN binding protein 2)
- EGFR (epidermal growth factor receptor)
- VCAM1 (vascular cell adhesion molecule 1)
- CELF5 (CUGBP Elav-like family member 5)
- FN1 (fibronectin 1)
- LARP7 (La ribonucleoprotein 7, transcriptional regulator)
- RBM25 (RNA binding motif protein 25)
- PABPC4 (poly(A) binding protein cytoplasmic 4)
- LILRB1 (leukocyte immunoglobulin like receptor B1)
- HNRNPA3 (heterogeneous nuclear ribonucleoprotein A3)
- EIF4B (eukaryotic translation initiation factor 4B)
- SREK1 (splicing regulatory glutamic acid and lysine rich protein 1)
- MPRIP (myosin phosphatase Rho interacting protein)
- SRSF5 (serine and arginine rich splicing factor 5)
- DTX3 (deltex E3 ubiquitin ligase 3)
- SKAP1 (src kinase associated phosphoprotein 1)
- RBM38 (RNA binding motif protein 38)
- SYNCRIP (synaptotagmin binding cytoplasmic RNA interacting protein)
- SBDS (SBDS ribosome maturation factor)
- CTNNB1 (catenin beta 1)
- DAB2 (DAB adaptor protein 2)
- TRNAU1AP (tRNA selenocysteine 1 associated protein 1)
- SART3 (spliceosome associated factor 3, U4/U6 recycling protein)
- SYVN1 (synoviolin 1)
- CELF6 (CUGBP Elav-like family member 6)
- DOK2 (docking protein 2)
- EZR (ezrin)
- DIAPH1 (diaphanous related formin 1)
- B2M (beta-2-microglobulin)
- RNPS1 (RNA binding protein with serine rich domain 1)
- EEF1D (eukaryotic translation elongation factor 1 delta)
- BRDT (bromodomain testis associated)
- SHC1 (SHC adaptor protein 1)
- YWHAH (tyrosine 3-monooxygenase/tryptophan 5-monooxygenase activation protein eta)
- RBM4 (RNA binding motif protein 4)
- FRMD6 (FERM domain containing 6)
- FBXO11 (F-box protein 11)
- PLEKHH1 (pleckstrin homology, MyTH4 and FERM domain containing H1)
- SRSF10 (serine and arginine rich splicing factor 10)
- DOK4 (docking protein 4)
- ARHGEF4 (Rho guanine nucleotide exchange factor 4)
- HNRNPA0 (heterogeneous nuclear ribonucleoprotein A0)
- SRSF2 (serine and arginine rich splicing factor 2)
- PLEKHH3 (pleckstrin homology, MyTH4 and FERM domain containing H3)
- SRSF1 (serine and arginine rich splicing factor 1)
- HNRNPA1 (heterogeneous nuclear ribonucleoprotein A1)
- YWHAG (tyrosine 3-monooxygenase/tryptophan 5-monooxygenase activation protein gamma)
- BOLL (boule RNA binding protein)
- UPF3B (UPF3B regulator of nonsense mediated mRNA decay)
- ARHGEF11 (Rho guanine nucleotide exchange factor 11)
- YWHAZ (tyrosine 3-monooxygenase/tryptophan 5-monooxygenase activation protein zeta)
- DAZ3 (deleted in azoospermia 3)
- SRSF12 (serine and arginine rich splicing factor 12)
- TRIM28 (tripartite motif containing 28)
- GRSF1 (G-rich RNA sequence binding factor 1)
- YY1 (YY1 transcription factor)
- ASAP1 (ArfGAP with SH3 domain, ankyrin repeat and PH domain 1)
- FRMD3 (FERM domain containing 3)
- SRPK2 (SRSF protein kinase 2)
- U2AF2 (U2 small nuclear RNA auxiliary factor 2)
- STAT3 (signal transducer and activator of transcription 3)
- GSK3B (glycogen synthase kinase 3 beta)
- TEC (tec protein tyrosine kinase)
- EFTUD2 (elongation factor Tu GTP binding domain containing 2)
- PTK2 (protein tyrosine kinase 2)
- YWHAQ (tyrosine 3-monooxygenase/tryptophan 5-monooxygenase activation protein theta)
- SNX17 (sorting nexin 17)
- EIF3G (eukaryotic translation initiation factor 3 subunit G)
- ENAH (ENAH actin regulator)
- CELF1 (CUGBP Elav-like family member 1)
- SRSF3 (serine and arginine rich splicing factor 3)
- RPL24 (ribosomal protein L24)
- TTN (titin)
- PABPC5 (poly(A) binding protein cytoplasmic 5)
- SRC (SRC proto-oncogene, non-receptor tyrosine kinase)
- NOL8 (nucleolar protein 8)
- VARS1 (valyl-tRNA synthetase 1)
- PABPC1 (poly(A) binding protein cytoplasmic 1)
- FRMD7 (FERM domain containing 7)
- VAV1 (vav guanine nucleotide exchange factor 1)
- PABPC1L2A (poly(A) binding protein cytoplasmic 1 like 2A)
- TIAL1 (TIA1 cytotoxic granule associated RNA binding protein like 1)
- MSN (moesin)
- ITGA4 (integrin subunit alpha 4)
- PTBP2 (polypyrimidine tract binding protein 2)
- EVL (Enah/Vasp-like)
- ATM (ATM serine/threonine kinase)
- NF2 (NF2, moesin-ezrin-radixin like (MERLIN) tumor suppressor)
- LRRK2 (leucine rich repeat kinase 2)
- UPF2 (UPF2 regulator of nonsense mediated mRNA decay)
- PTPN4 (protein tyrosine phosphatase non-receptor type 4)
- SNRPB2 (small nuclear ribonucleoprotein polypeptide B2)
- DOT1L (DOT1 like histone lysine methyltransferase)
- SFPQ (splicing factor proline and glutamine rich)
- CDK2 (cyclin dependent kinase 2)
- ESR1 (estrogen receptor 1)
- TP53 (tumor protein p53)
- DIDO1 (death inducer-obliterator 1)
- IRS4 (insulin receptor substrate 4)
- RBM42 (RNA binding motif protein 42)
- HSP90AA1 (heat shock protein 90 alpha family class A member 1)
- NUCLEOLIN (nucleolin multifunctional protein)
- YWHAB (tyrosine 3-monooxygenase/tryptophan 5-monooxygenase activation protein beta)
- TARS1 (threonyl-tRNA synthetase 1)
- DOK1 (docking protein 1)
- SAFB (scaffold attachment factor B)
- HNRNPH1 (heterogeneous nuclear ribonucleoprotein H1)
- BAG3 (BAG cochaperone 3)
- GRK2 (G protein-coupled receptor kinase 2)
- HNRNPR (heterogeneous nuclear ribonucleoprotein R)
- FRMD4B (FERM domain containing 4B)
- RBM44 (RNA binding motif protein 44)
- APP (amyloid beta precursor protein)
- SUMO1 (small ubiquitin like modifier 1)
- DYNLL1 (dynein light chain LC8-type 1)
- SNTA1 (syntrophin alpha 1)
- CSNK2A1 (casein kinase 2 alpha 1)
- CUTA (cutA divalent cation tolerance homolog)
- BRCA1 (BRCA1 DNA repair associated)
- IRS1 (insulin receptor substrate 1)
- HNRNPA2B1 (heterogeneous nuclear ribonucleoprotein A2/B1)
- RBM6 (RNA binding motif protein 6)
- YWHAE (tyrosine 3-monooxygenase/tryptophan 5-monooxygenase activation protein epsilon)
- CD8A (CD8 subunit alpha)
- PFAS (phosphoribosylformylglycinamidine synthase)
- FRS2 (fibroblast growth factor receptor substrate 2)
- ELAVL1 (ELAV like RNA binding protein 1)
- EP300 (EP300 lysine acetyltransferase)
